Organism: Caenorhabditis elegans
Source: WormEnrichr library GO Cellular Component 2018
Set type: genes annotated to a Gene Ontology cellular component

Genes (10):
soap-1 aps-1 fcho-1 unc-17 unc-101 Y18D10A.22 apg-1 hipr-1 dab-1 tag-138

Gene list: clathrin adaptor complex (GO:0030131)
